Gene list: galnt2
Organism: Homo sapiens
Source: Harmonizome dataset GeneRIF Biological Term Annotations
Set type: biological term
Association: gene-biological term associations from literature-supported statements describing functions of genes
Measurement: association by literature curation
polypeptide N-acetylgalactosaminyltransferase 2. This gene encodes a member of the glycosyltransferase 2 protein family. Members of this family initiate mucin-type O-glycoslation of peptides in the Golgi apparatus. The encoded protein may be involved in O-linked glycosylation of the immunoglobulin A1 hinge region. This gene may influence triglyceride levels, and may be involved Type 2 diabetes, as well as several types of cancer. Alternative splicing results in multiple transcript variants. [provided by RefSeq, May 2014] (NCBI Entrez Gene Database, 2590)

Genes (11):
- ANGPTL3 (angiopoietin like 3)
- APOA5 (apolipoprotein A5)
- CETP (cholesteryl ester transfer protein)
- EGFR (epidermal growth factor receptor)
- GALNT2 (polypeptide N-acetylgalactosaminyltransferase 2)
- GCKR (glucokinase regulator)
- LIPG (lipase G, endothelial type)
- SORT1 (sortilin 1)
- TBL2 (transducin beta like 2)
- TRIB1 (tribbles pseudokinase 1)
- TRIB2 (tribbles pseudokinase 2)
